Organism: Homo sapiens
Source: Alliance of Genome Resources disease annotations
Evidence codes: IAGP association of genotype and phenotype; IDA direct assay; IEA electronic annotation; IEP expression pattern

Associated genes (21):
- IL1B (interleukin 1 beta): marker via orthology, IEA based on Il1b (Rno)
- CSF3 (colony stimulating factor 3): implicated, IDA PMID:8841835
- IL1RN (interleukin 1 receptor antagonist): implicated, IDA PMID:8491511
- ALOX5 (arachidonate 5-lipoxygenase): implicated via orthology, IEA based on Alox5 (Rno)
- CCL11 (C-C motif chemokine ligand 11): implicated via orthology, IEA based on Ccl11 (Rno)
- PTGS2 (prostaglandin-endoperoxide synthase 2): implicated via orthology, IEA based on Ptgs2 (Rno)
- BDKRB2 (bradykinin receptor B2): implicated via orthology, IEA based on Bdkrb2 (Rno)
- ICAM1 (intercellular adhesion molecule 1): marker, IEP PMID:19714575
- NOS2 (nitric oxide synthase 2): marker via orthology, IEA based on Nos2 (Rno)
- PLA2G6 (phospholipase A2 group VI): marker via orthology, IEA based on Pla2g6 (Rno)
- CCL13 (C-C motif chemokine ligand 13): implicated via orthology, IEA based on Ccl11 (Rno)
- IL17A (interleukin 17A): implicated via orthology, IEA based on Il17a (Rno)
- TNF (tumor necrosis factor): implicated via orthology, IEA based on Tnf (Rno)
- PTAFR (platelet activating factor receptor): implicated via orthology, IEA based on Ptafr (Rno)
- ESR1 (estrogen receptor 1): implicated via orthology, IEA based on Esr1 (Rno)
- IL15 (interleukin 15): implicated, IDA PMID:10823416
- ANXA1 (annexin A1): implicated via orthology, IEA based on Anxa1 (Rno)
- BDKRB1 (bradykinin receptor B1): implicated via orthology, IEA based on Bdkrb1 (Rno)
- SERPINE1 (serpin family E member 1): implicated, IAGP PMID:23052617
- CXCL2 (C-X-C motif chemokine ligand 2): marker via orthology, IEA based on Cxcl2 (Rno)
- ELANE (elastase, neutrophil expressed): implicated via orthology, IEA based on Elane (Rno)

Disease: pleurisy
A pleural disease that is characterized by inflammation of the pleura, the lining of the pleural cavity surrounding the lungs.
Identifier: DOID:10247
Synonyms: pleurisies; pleuritides; pleuritis
Parent terms: is a pleural disease; is a Respiratory Tract Infections
